microRNA set: TGIF2LX
Species: Homo sapiens
Database: miEAA, miRTarBase mature

microRNAs (7):
hsa-miR-138-2-3p, hsa-miR-205-3p, hsa-miR-216b-3p, hsa-miR-335-5p, hsa-miR-377-3p, hsa-miR-433-3p, hsa-miR-4704-5p
